Organism: Schizosaccharomyces pombe
Source: Gene Ontology annotations
Aspect: biological process
Evidence codes: IBA biological aspect of ancestor

Genes annotated directly (1):
- eso1 (mitotic cohesin N-acetyltransferase/DNA polymerase eta Eso1 fusion protein): involved in, IBA

Further genes annotated to more specific terms (20):
pcn1, swi10, cdm1, cdc6, ubc13, elg1, cdc27, rfc4, rfc2, cdc1, rhp14, hrq1, rad9, uve1, rad2, rfc1, mgs1, rfc3, rfc5, rqh1

GO term: response to radiation
Any process that results in a change in state or activity of a cell or an organism (in terms of movement, secretion, enzyme production, gene expression, etc.) as a result of an electromagnetic radiation stimulus. Electromagnetic radiation is a propagating wave in space with electric and magnetic components. These components oscillate at right angles to each other and to the direction of propagation.
Identifier: GO:0009314
Synonyms: response to electromagnetic radiation stimulus; response to radiation stimulus
Parent terms: is a response to abiotic stimulus
Child terms with annotated genes: response to light stimulus (19); response to ionizing radiation (1); cellular response to radiation (20)
